# sirt5

Organism: Homo sapiens
Source: Harmonizome dataset GeneRIF Biological Term Annotations
Set type: biological term
Association: gene-biological term associations from literature-supported statements describing functions of genes
Measurement: association by literature curation

sirtuin 5. This gene encodes a member of the sirtuin family of proteins, homologs to the yeast Sir2 protein. Members of the sirtuin family are characterized by a sirtuin core domain and grouped into four classes. The functions of human sirtuins have not yet been determined; however, yeast sirtuin proteins are known to regulate epigenetic gene silencing and suppress recombination of rDNA. Studies suggest that the human sirtuins may function as intracellular regulatory proteins with mono-ADP-ribosyltransferase activity. The protein encoded by this gene is included in class III of the sirtuin family. Alternative splicing of this gene results in multiple transcript variants. [provided by RefSeq, Jul 2010] (NCBI Entrez Gene Database, 23408)

Genes (2):
SIRT3, SIRT5
